# pre-mRNA 3'-splice site binding (GO:0030628)

Organism: Homo sapiens
Source: miEAA, GO Annotations indirect mature

microRNAs (92):
- hsa-miR-4688
- hsa-miR-3064-3p
- hsa-miR-4717-5p
- hsa-miR-449b-5p
- hsa-miR-3065-5p
- hsa-miR-216a-5p
- hsa-miR-196a-5p
- hsa-miR-3166
- hsa-miR-1252-5p
- hsa-miR-6722-3p
- hsa-miR-548s
- hsa-miR-6781-5p
- hsa-miR-4683
- hsa-miR-4435
- hsa-miR-455-3p
- hsa-miR-8063
- hsa-miR-6888-5p
- hsa-miR-588
- hsa-miR-1270
- hsa-miR-3187-3p
- hsa-miR-183-5p
- hsa-miR-185-3p
- hsa-miR-762
- hsa-miR-8074
- hsa-miR-4763-3p
- hsa-miR-24-3p
- hsa-miR-4514
- hsa-miR-6507-5p
- hsa-miR-1295b-3p
- hsa-miR-4498
- hsa-miR-6856-5p
- hsa-miR-92a-3p
- hsa-miR-615-3p
- hsa-miR-4701-5p
- hsa-miR-4442
- hsa-miR-4743-5p
- hsa-miR-4692
- hsa-miR-6743-5p
- hsa-miR-4508
- hsa-miR-3178
- hsa-miR-486-3p
- hsa-miR-6089
- hsa-miR-383-3p
- hsa-miR-6845-3p
- hsa-miR-29a-5p
- hsa-miR-15a-3p
- hsa-miR-4721
- hsa-miR-449a
- hsa-miR-3144-5p
- hsa-miR-4486
- hsa-miR-542-5p
- hsa-miR-1207-5p
- hsa-miR-4284
- hsa-miR-210-3p
- hsa-miR-4505
- hsa-miR-5001-5p
- hsa-miR-5704
- hsa-miR-4529-5p
- hsa-miR-3163
- hsa-miR-6762-5p
- hsa-miR-4802-3p
- hsa-miR-4755-3p
- hsa-miR-324-3p
- hsa-miR-34a-5p
- hsa-miR-6800-3p
- hsa-miR-6845-5p
- hsa-miR-4698
- hsa-miR-216b-5p
- hsa-miR-671-5p
- hsa-miR-548au-3p
- hsa-miR-3065-3p
- hsa-miR-1226-5p
- hsa-miR-423-5p
- hsa-miR-3529-3p
- hsa-miR-543
- hsa-miR-3184-5p
- hsa-miR-6721-5p
- hsa-miR-451b
- hsa-miR-34c-5p
- hsa-miR-124-3p
- hsa-miR-92b-3p
- hsa-miR-5787
- hsa-miR-4645-5p
- hsa-miR-1976
- hsa-miR-6758-5p
- hsa-miR-4492
- hsa-miR-4673
- hsa-miR-1909-3p
- hsa-miR-620
- hsa-miR-6787-3p
- hsa-miR-4751
- hsa-miR-1287-3p
